Organism: Homo sapiens
Source: Enrichr library BioPlex 2017
Set type: proteins that physically interact with the named protein or belong to its complex
Resource: http://bioplex.hms.harvard.edu/

Genes (18):
- CHST3 (carbohydrate sulfotransferase 3)
- NDUFAF5 (NADH:ubiquinone oxidoreductase complex assembly factor 5)
- ARSB (arylsulfatase B)
- NIF3L1 (NGG1 interacting factor 3 like 1)
- HTRA1 (HtrA serine peptidase 1)
- FNTB (farnesyltransferase, CAAX box, subunit beta)
- BDH2 (3-hydroxybutyrate dehydrogenase 2)
- ST3GAL4 (ST3 beta-galactoside alpha-2,3-sialyltransferase 4)
- NAGLU (N-acetyl-alpha-glucosaminidase)
- GEMIN6 (gem nuclear organelle associated protein 6)
- VHL (von Hippel-Lindau tumor suppressor)
- B4GALT5 (beta-1,4-galactosyltransferase 5)
- MICA (MHC class I polypeptide-related sequence A)
- CDKN2C (cyclin dependent kinase inhibitor 2C)
- ATE1 (arginyltransferase 1)
- B4GALT6 (beta-1,4-galactosyltransferase 6)
- GALNT18 (polypeptide N-acetylgalactosaminyltransferase 18)
- CUL2 (cullin 2)

Gene set: AVP
